Organism: Homo sapiens
Source: ChEA3 tissue library, innate immunity
Content: genes co-expressed with the factor in samples of this tissue

Co-expressed genes (300):
APBA1 ARHGAP35 QKI NUDT3 TTC3 MAGI1 CHL1 ANK2 CBX1 TMEM178B USP22 KIAA1549L KIF5C STOX2 CTNND2 SEMA6A DCX PAK3 AGAP1 DCLK2 SPIN1 PIP4K2B CASD1 GRIA1 ST8SIA2
ADGRB3 ZIC1 GRIA4 SYT13 MAPK10 FNBP1L ARHGAP21 CSRNP3 MAP6 PNMA2 PTPRD KIF5A NOVA1 RP3-403A15.5 DPYSL3 ABAT SCAMP1 DCLK1 MAP2 ABI2 DPP10 NDFIP1 RBFOX2 RAB6B RAB3C
ANKRD50 SCN3B CACNA2D1 SOX9 PTPRZ1 MEGF10 ADCY1 PCDHGB6 TMEM65 DLG5 SLC35F1 SEPTIN3 GNG2 SOX11 CD24 EBF2 KIF3C DLG2 ROBO2 NBEA GPM6B DDAH1 PEG3 POU3F2 CNTN1
DACH1 SORBS1 KIAA1549 ASXL3 SCN3A MEGF8 SERTAD4 CASK NOL4 NAP1L3 CXADR MAGI3 NEO1 SLAIN1 TUBB2B LRP4 PPFIA2 NFIA ADCYAP1R1 WNT3 TUB IRX2 POU3F3 VANGL2 ROBO1
SV2A GRIA3 WASF3 B3GALNT1 IL17RD GPM6A NMNAT2 POU3F4 JAM2 CACHD1 TMEFF1 FAM171B PAK5 TMOD2 SDK1 MTURN CLVS2 DPYSL5 ZIC3 NRCAM EFNB3 SNAP91 AKAP6 BSN SYT1
GRIA2 TCAF1 KIAA0408 FAT3 MN1 PRRC2B TRIM2 MCF2L PLPPR4 SYT11 LRRC4C SLC17A6 NRXN1 CDH2 SOBP CRMP1 ZIC4 ZNF532 NCAM2 RGS8 FGF11 DZIP1 PPP1R9A ADGRL2 KLHDC8A
ADGRL3 PGAP4 NLGN4X MORN4 UNC5D SRGAP3 SNCAIP PAFAH1B1 PFN2 PNMA8A PEG10 SMARCA1 NPAS3 RFX4 CRB2 ELMOD1 PRR36 NR3C2 RHOBTB1 RUNX1T1 ZNF536 MYH10 FZD3 FBXO11 PARD3B
LRATD1 NREP PAX3 KIF3A PCDHGB7 FAM171A1 KCNQ2 AUTS2 TFAP2B PCDHB2 ZNF711 FLRT3 EBF3 NLGN3 SCRN1 FIBIN KIF21A WNK3 ATP1A2 KIF26B LMX1B SCHIP1 SOX1 IGDCC4 RP11-382A20.3
PCDH10 FEZ1 NOVA2 SCN2A DLG4 KIF1A TMEM47 KIF1B TOX3 THSD7A NDRG4 CNN3 TMEM132C WNT7A ITSN1 ARK2C RBFOX1 MPDZ ST8SIA1 FIGN MYT1L PRICKLE2 EDNRB PKIA SPTBN1
VAT1L PTPRF MSL1 WNK2 TMEM35A GNAO1 TENM3 RCOR2 NYAP1 MPP2 LRRTM2 CPLX2 ELAVL2 GRIN2B CASTOR3P PDZRN3 LGR4 MEX3A ZNF608 MBOAT2 PHYHIPL CELSR2 RGMB MAPT NRG3
MYEF2 PPP2R2B GOLGA2P10 ERBB4 DAB1 APC2 PSD2 NCAN PGAP1 NSG2 PTPN21 MARK1 YES1 CLIP2 DIRAS1 KAZN CADPS REEP1 ADAM23 JPH4 CNR1 PTN EPB41L4B CRISPLD1 FHOD3
ATCAY NTRK2 ZNF354C ADGRB2 ELFN2 MAP1B PLXNA2 EGLN1 SHROOM2 MMP16 PAM TRIM9 GPRASP1 SHC3 RTL6 SCD5 SALL2 SBK1 IDS GRID2 PCDHB10 DZIP3 LRCH2 NEUROD6 CPE

Transcription factor: ZNF704 (zinc finger protein 704)
